Gene list: positive regulation of triglyceride metabolic process
Species: Homo sapiens
Database: Harmonizome dataset GO Biological Process Annotations 2025
Description: Any process that increases the frequency, rate or extent of the chemical reactions and pathways involving triglyceride, any triester of glycerol. (Gene Ontology, GO_0090208)
Link: http://amigo.geneontology.org/amigo/term/GO:0090208
Set type: biological process
Association: gene-biological process associations from curated gene annotations
Measurement: association by literature curation

Genes (19):
- NR1H3 (nuclear receptor subfamily 1 group H member 3)
- APOA5 (apolipoprotein A5)
- ABHD5 (abhydrolase domain containing 5, lysophosphatidic acid acyltransferase)
- PLIN5 (perilipin 5)
- SLC27A1 (solute carrier family 27 member 1)
- KAT5 (lysine acetyltransferase 5)
- CNEP1R1 (CTD nuclear envelope phosphatase 1 regulatory subunit 1)
- NR1H2 (nuclear receptor subfamily 1 group H member 2)
- DAGLB (diacylglycerol lipase beta)
- MFSD2A (MFSD2 lysolipid transporter A, lysophospholipid)
- SCARB1 (scavenger receptor class B member 1)
- CTDNEP1 (CTD nuclear envelope phosphatase 1)
- GPLD1 (glycosylphosphatidylinositol specific phospholipase D1)
- SREBF1 (sterol regulatory element binding transcription factor 1)
- APOC2 (apolipoprotein C2)
- PNPLA2 (patatin like domain 2, triacylglycerol lipase)
- APOA4 (apolipoprotein A4)
- AADAC (arylacetamide deacetylase)
- LDLR (low density lipoprotein receptor)
